# NCS1

Organism: Homo sapiens
Source: Enrichr library BioPlex 2017
Set type: proteins that physically interact with the named protein or belong to its complex
Resource: http://bioplex.hms.harvard.edu/

Genes (12):
- BSPRY (B-box and SPRY domain containing)
- ABHD6 (abhydrolase domain containing 6, acylglycerol lipase)
- NMT2 (N-myristoyltransferase 2)
- SLC25A41 (solute carrier family 25 member 41)
- TMEM185A (transmembrane protein 185A)
- NMT1 (N-myristoyltransferase 1)
- ICAM1 (intercellular adhesion molecule 1)
- FCGR3A (Fc gamma receptor IIIa)
- USP24 (ubiquitin specific peptidase 24)
- HSD17B3 (hydroxysteroid 17-beta dehydrogenase 3)
- TK1 (thymidine kinase 1)
- CNOT3 (CCR4-NOT transcription complex subunit 3)
